non-motile cilium
Drosophila melanogaster, Gene Ontology annotations

A cilium which may have a variable array of axonemal microtubules but does not contain molecular motors.

Identifier: GO:0097730
Synonyms: immotile cilium; nonmotile cilium
Parent terms: is a cilium
Child terms with annotated genes: 9+0 non-motile cilium (10); 9+2 non-motile cilium (2)
Aspect: cellular component
Evidence codes: IBA biological aspect of ancestor; IDA direct assay; IEA electronic annotation

Genes annotated directly (12):
- BBS8 (Bardet-Biedl syndrome 8): is active in, IBA
- CG14995 (uncharacterized protein): located in, IEA
- CG15208 (uncharacterized protein): located in, IEA
- eys (eyes shut): located in, IDA PMID:19097904
- IFT20 (Intraflagellar transport 20): is active in, IBA
- nompB (no mechanoreceptor potential B): is active in, IBA | located in, IDA PMID:14521833; IDA PMID:19097904
- Oseg1 (Outer segment 1): is active in, IBA | located in, IDA PMID:15137945
- Oseg2 (Outer segment 2): located in, IDA PMID:15137945
- Oseg4 (Outer segment 4): is active in, IBA | located in, IDA PMID:15137945
- Oseg5 (Outer segment 5): located in, IDA PMID:15137945
- Oseg6 (Outer segment 6): located in, IDA PMID:15137945
- rempA (reduced mechanoreceptor potential A): located in, IDA PMID:15137945; IDA PMID:19097904

Further genes annotated to more specific terms (11):
- Rsph9 (Radial spoke head protein 9)
- iav (inactive)
- l(2)41Ab (lethal (2) 41Ab)
- crb (crumbs)
- CCDC151 (Coiled-coil domain containing protein 151)
- tous (testes of unusual size)
- Cdc14 (Cell division cycle 14)
- nompC (no mechanoreceptor potential C)
- Ccdc114 (Coiled-coil domain containing protein 114)
- Ccdc39 (Coiled-coil domain containing protein 39)
- CG14551 (uncharacterized protein)
